lipoprotein particle receptor binding
Dictyostelium discoideum, Gene Ontology annotations

Binding to a lipoprotein particle receptor.

Identifier: GO:0070325
Parent terms: is a signaling receptor binding
Aspect: molecular function
Evidence codes: IEA electronic annotation

Genes annotated directly: enables, IEA (4):
- DDB_G0267910 (hypothetical protein)
- DDB_G0267914 (hypothetical protein)
- DDB_G0285271 (hypothetical protein)
- DDB_G0285297 (hypothetical protein)
